D-2-hydroxyglutaric acidemia
Homo sapiens, Human Phenotype Ontology gene annotations

Identifier: HP:0040146
Parent terms: is a Dicarboxylic acidemia

Genes with this phenotype in their diseases (2):
- D2HGDH (D-2-hydroxyglutarate dehydrogenase): D-2-hydroxyglutaric aciduria (ORPHA:79315, very frequent)
- IDH2 (isocitrate dehydrogenase (NADP(+)) 2): D-2-hydroxyglutaric aciduria (ORPHA:79315, very frequent); d-2-hydroxyglutaric aciduria 2 (OMIM:613657, 7/7)
